WSB2 (Homo sapiens): relations recorded in MSigDB transcription factor motif sets

WSB2 has its expression controlled by CDX2; FOXO4; LEF1; MEF2A; OR5I1; STAT5A.